Cholestasis in newborn
Homo sapiens, Enrichr library DisGeNET

Set type: genes associated with a disease
Resource: https://www.disgenet.org

Genes (91):
- HNF1B (HNF1 homeobox B)
- PEX11B (peroxisomal biogenesis factor 11 beta)
- HFE (homeostatic iron regulator)
- ALDOB (aldolase, fructose-bisphosphate B)
- GBE1 (1,4-alpha-glucan branching enzyme 1)
- ABCC2 (ATP binding cassette subfamily C member 2)
- ABCG8 (ATP binding cassette subfamily G member 8)
- SLC40A1 (solute carrier family 40 member 1)
- PEX7 (peroxisomal biogenesis factor 7)
- GBA1 (glucosylceramidase beta 1)
- NOTCH2 (notch receptor 2)
- PEX14 (peroxisomal biogenesis factor 14)
- FAH (fumarylacetoacetate hydrolase)
- LOC102724197 (inactive glutathione hydrolase 2)
- BAAT (bile acid-CoA:amino acid N-acyltransferase)
- TJP2 (tight junction protein 2)
- TALDO1 (transaldolase 1)
- UTP4 (UTP4 small subunit processome component)
- PEX12 (peroxisomal biogenesis factor 12)
- COG7 (component of oligomeric golgi complex 7)
- PEX10 (peroxisomal biogenesis factor 10)
- ARG1 (arginase 1)
- SLC10A1 (solute carrier family 10 member 1)
- CYP27A1 (cytochrome P450 family 27 subfamily A member 1)
- GALT (galactose-1-phosphate uridylyltransferase)
- SLC27A5 (solute carrier family 27 member 5)
- SLC30A10 (solute carrier family 30 member 10)
- CYP7A1 (cytochrome P450 family 7 subfamily A member 1)
- MPV17 (mitochondrial inner membrane protein MPV17)
- AKR1D1 (aldo-keto reductase family 1 member D1)
- NPC1 (NPC intracellular cholesterol transporter 1)
- PEX16 (peroxisomal biogenesis factor 16)
- CC2D2A (coiled-coil and C2 domain containing 2A)
- ADK (adenosine kinase)
- GPBAR1 (G protein-coupled bile acid receptor 1)
- PEX6 (peroxisomal biogenesis factor 6)
- PEX1 (peroxisomal biogenesis factor 1)
- INVS (inversin)
- TMEM216 (transmembrane protein 216)
- HAMP (hepcidin antimicrobial peptide)
- GGTLC1 (gamma-glutamyltransferase light chain 1)
- HSD17B4 (hydroxysteroid 17-beta dehydrogenase 4)
- NPHP3 (nephrocystin 3)
- NPHP1 (nephrocystin 1)
- GNAS (GNAS complex locus)
- VIPAS39 (VPS33B interacting protein, apical-basolateral polarity regulator, spe-39 homolog)
- PKHD1 (PKHD1 ciliary IPT domain containing fibrocystin/polyductin)
- JAG1 (jagged canonical Notch ligand 1)
- PEX19 (peroxisomal biogenesis factor 19)
- CD14 (CD14 molecule)
- MPI (mannose phosphate isomerase)
- NPC2 (NPC intracellular cholesterol transporter 2)
- MYO5B (myosin VB)
- PEX26 (peroxisomal biogenesis factor 26)
- PEX3 (peroxisomal biogenesis factor 3)
- DHCR7 (7-dehydrocholesterol reductase)
- SMPD1 (sphingomyelin phosphodiesterase 1)
- BCS1L (BCS1 ubiquinol-cytochrome c reductase complex chaperone)
- SLC25A13 (solute carrier family 25 member 13)
- EPHX1 (epoxide hydrolase 1)
- PEX13 (peroxisomal biogenesis factor 13)
- ABCG5 (ATP binding cassette subfamily G member 5)
- NR1H4 (nuclear receptor subfamily 1 group H member 4)
- EHHADH (enoyl-CoA hydratase and 3-hydroxyacyl CoA dehydrogenase)
- VPS33B (VPS33B late endosome and lysosome associated)
- G6PD (glucose-6-phosphate dehydrogenase)
- NPHP4 (nephrocystin 4)
- ABCB11 (ATP binding cassette subfamily B member 11)
- SCP2 (sterol carrier protein 2)
- ABCB4 (ATP binding cassette subfamily B member 4)
- MVK (mevalonate kinase)
- TFR2 (transferrin receptor 2)
- SLC10A2 (solute carrier family 10 member 2)
- POLG (DNA polymerase gamma, catalytic subunit)
- CYP39A1 (cytochrome P450 family 39 subfamily A member 1)
- DCDC2 (doublecortin domain containing 2)
- ATP8B1 (ATPase phospholipid transporting 8B1)
- CFTR (CF transmembrane conductance regulator)
- UGT1A1 (UDP glucuronosyltransferase family 1 member A1)
- TRMU (tRNA mitochondrial 2-thiouridylase)
- PEX5 (peroxisomal biogenesis factor 5)
- ATP7B (ATPase copper transporting beta)
- CYP7B1 (cytochrome P450 family 7 subfamily B member 1)
- AMACR (alpha-methylacyl-CoA racemase)
- SERPINA1 (serpin family A member 1)
- IARS1 (isoleucyl-tRNA synthetase 1)
- HSD3B7 (hydroxy-delta-5-steroid dehydrogenase, 3 beta- and steroid delta-isomerase 7)
- LIPA (lipase A, lysosomal acid type)
- HADHA (hydroxyacyl-CoA dehydrogenase trifunctional multienzyme complex subunit alpha)
- MKS1 (MKS transition zone complex subunit 1)
- DGUOK (deoxyguanosine kinase)
